COX5A (Saccharomyces cerevisiae): relations recorded in curated interaction databases

COX5A interacts with CCR4 (BioGRID) [PMID 29158339]; COA1 (BioGRID) [PMID 23979592]; COA3 (IntAct/BioGRID) [PMID 21068384, 23979592]; COX14 (BioGRID) [PMID 21068384]; COX4 (IntAct/BioGRID) [PMID 16554755, 23864706, 27083394]; MSS51 (BioGRID) [PMID 27030670]; NAB2 (BioGRID) [PMID 19840948].